Organism: Homo sapiens
Source: miEAA, miRWalk GO mature

microRNAs (18):
- hsa-miR-24-3p
- hsa-miR-27b-3p
- hsa-miR-484
- hsa-miR-423-5p
- hsa-miR-615-3p
- hsa-miR-149-5p
- hsa-miR-505-5p
- hsa-miR-25-3p
- hsa-miR-93-5p
- hsa-miR-221-3p
- hsa-miR-769-5p
- hsa-miR-340-5p
- hsa-miR-130b-3p
- hsa-miR-361-3p
- hsa-miR-124-3p
- hsa-miR-320b
- hsa-miR-27a-3p
- hsa-miR-320a-3p

microRNA set: GO0009404 toxin metabolic process
